Organism: Homo sapiens
Source: Enrichr library Tissue Protein Expression from Human Proteome Map
Set type: proteins with high abundance in a cell line or tissue by mass spectrometry
Resource: http://www.humanproteomemap.org/index.php

Genes (301):
AARD, ABCC2, ACOXL, ADARB2, ADGRG6, ADNP2, AFG1L, ALKBH3, ALPK2, ALX1, ALX3, ALX4, ANAPC16, ANGPTL7, ANKRD18B, ANKRD35, ANKRD45, AP1AR, APBB2, ARL14EP, ARX, ATG14, ATG9B, AVP, B3GALNT2,
B3GAT2, B3GNT6, B4GALNT4, BBLN, BCORL1, BRWD3, C10orf120, C10orf90, C11orf40, C12orf56, C18orf63, CADM4, CCDC142, CCDC146, CCDC32, CCDC68, CCR6, CCSER1, CDH24, CDK10, CDR2, CELA3B, CEP112, CEP57L1, CFAP418,
CHCHD7, CHIC2, CLOCK, CLPS, CNGB1, CNTNAP3, COL28A1, COP1, COPS9, CREBL2, CREBZF, CSMD3, CTRL, CTTNBP2NL, CXorf58, CYP26C1, CYP4F11, CYP4F22, DDX25, DDX53, DHRS11, DLG4, DNAJB4, DNER, DNMT3B,
DPP10, DRC4, DRC7, DRGX, DUSP21, DYDC1, EAF2, EID3, ELL2, ELL3, EMX1, EMX2, EPHA1, ESX1, ETNK2, ETS2, EVX1, EVX2, EXT1, FAM174B, FAM181B, FBXL15, FBXL7, FBXO24, FBXO40,
FGF5, FKBP14, FRMPD1, FRS2, GCNA, GGCX, GIPR, GNG13, GPAT2, GPR153, GPR171, GPR50, GRHL3, GTF3A, GTSF1, HAUS7, HERPUD2, HESX1, HLX, HOXA2, HOXB2, HROB, IFNW1, IGSF1, IGSF3,
IKZF5, IL1RAPL2, INHBC, INSYN1, ITM2B, ITM2C, KAZN, KCNA1, KCNA2, KCNH3, KCNN1, KCNT1, KIF9, KLF11, KLHL17, KLHL31, KPTN, KRTAP13-1, KRTAP13-2, KRTAP15-1, LCA5L, LHX1, LHX5, LINC02693, LINS1,
LMOD1, LOC100653247, LOC646670, LOC732265, LPAR5, LRP3, LRRC1, LRRC15, LRRC42, LRRN3, MAGEB18, MCUB, MDGA1, METTL21A, MIXL1, MR1, MRPL36, MT1A, MT1F, MT1H, MTMR11, MYRF, MYT1, NABP1, NDOR1,
NKX6-2, NLRP12, NLRP14, NOTO, NPTXR, NR2F1, NR2F2, NR2F6, NSD2, NUDT17, NXNL1, NYNRIN, OBP2A, OBP2B, OGFOD2, OPN1SW, OR5K4, OR7C1, OR9G1, OTP, PCDHA9, PCDHGB3, PCDHGB4, PDE6A, PDYN,
PDZRN3, PEAK1, PGAP3, PGBD5, PHOX2B, PIEZO2, PIGM, PIGX, PIWIL3, PIWIL4, PKIA, PKNOX2, PLSCR4, PNMA3, PROP1, PRR4, PRRX2, PTCHD1, PTGER2, PTPRH, PUS3, PYY, R3HCC1, RAX, RAX2,
RELL1, REP15, RGS22, RHBDD2, RHBDL1, ROBO3, RPGRIP1, SCN11A, SCOC, SECISBP2, SEL1L3, SEZ6L2, SGSM2, SHANK1, SHOX, SHOX2, SIMC1, SIRAL2, SLC16A10, SLC16A11, SLC19A2, SLC4A3, SLC51B, SLC6A17, SLC7A6OS,
SLCO2A1, SMIM11, SMYD4, SPAG1, SPATA18, SPIN2A, SPIN2B, SPIN4, STRADB, TANC2, TAS2R38, TBC1D19, TBX20, TENT4A, TMEM161B, TMEM18, TMEM223, TMEM254, TMEM38B, TMPRSS11B, TMTC2, TRIB2, TRIM35, TRIM6, TRIM9,
TROAP, TULP1, TWNK, TXNDC11, UHRF1, UNCX, USHBP1, USP44, USP53, VAX1, VAX2, VSX2, WNT5B, ZC3H12B, ZCCHC3, ZFYVE1, ZNF114, ZNF133, ZNF32, ZNF354A, ZNF524, ZNF562, ZNF569, ZNF775, ZNHIT3,
ZSCAN25

Gene set: cd4 cells
